Organism: Caenorhabditis elegans
Source: WormEnrichr library GO Biological Process 2018
Set type: genes annotated to a Gene Ontology biological process

Genes (9):
knl-1 bub-3 mdf-1 spdl-1 mdf-2 npp-21 san-1 bub-1 czw-1

Gene list: mitotic spindle checkpoint (GO:0071174)
